phosphatidylinositol phosphate phosphatase activity
Drosophila melanogaster, Gene Ontology annotations

Catalysis of the reaction: phosphatidylinositol phosphate(n) + H2O = phosphatidylinositol phosphate(n-1) + phosphate. This reaction is the removal of a phosphate group from a phosphatidylinositol phosphate.

Identifier: GO:0052866
Synonyms: phosphoinositide phosphatase activity
Parent terms: is a phosphatase activity
Child terms with annotated genes: phosphatidylinositol bisphosphate phosphatase activity (14); phosphatidylinositol trisphosphate phosphatase activity (4); phosphatidylinositol phosphate 5-phosphatase activity (7); phosphatidylinositol phosphate 4-phosphatase activity (5); phosphatidylinositol monophosphate phosphatase activity (9)
Aspect: molecular function
Evidence codes: IDA direct assay; IEA electronic annotation

Genes annotated directly (2):
- Pten (Phosphatase and tensin homolog): enables, IEA
- Sac1 (Sac1 phosphatase): enables, IDA PMID:22042447

Further genes annotated to more specific terms (15):
CG6051, Mtmr6, INPP5E, FIG4, CG3632, CG6707, Synj, mtm, Ocrl, EDTP, CG6805, CG9784, PTPMT1, sp3, CG42271
